Organism: Mus musculus
Source: Alliance of Genome Resources disease annotations
Evidence codes: IEA electronic annotation

Associated genes (1):
- Msx1 (msh homeobox 1): implicated via orthology, IEA based on MSX1 (Hsa)

Disease: orofacial cleft 5
An orofacial cleft that has material basis in mutation in the MSX1 gene on chromosome 4p16.
Identifier: DOID:0080399
Synonyms: nonsyndromic cleft lip with or without cleft palate 5; OFC5
Parent terms: is a orofacial cleft
